POU5F1 (POU class 5 homeobox 1) (part 4 of 5)
Homo sapiens, UniBind robust binding sites

Method: ChIP-seq peaks with a well-placed motif match, within 1000 bases of a transcription start site; from most of the collection's experiments

Genes with a site, most supported first, continued:
PRKCB, MIR1273H, CACNG3, GSG1L, XPO6, SBK1, LOC124903670, CLN3, ENSG00000261832, SGF29, AC020765.2, NPIPB8, RABEP2, SPNS1, ENSG00000261067, ENSG00000260908, LOC101928215, CDIPT, CDIPTOSP, AC120114.2, SEZ6L2, ASPHD1, TAOK2, HIRIP3, INO80E,
PPP4C, TBX6, CD2BP2, ENSG00000260219, ZNF48, DCTPP1, SEPHS2, AC116348.3, ENSG00000280211, MIR762HG, MIR4519, CTF1, AC135050.3, AC135050.1, PYDC1, ARMC5, AC026471.1, TGFB1I1, ENSG00000280132, AHSP, ENSG00000261614, RNU6-845P, SHCBP1, MYLK3, GPT2,
NETO2, ABCC11, CBLN1, SYNAGE, LOC124903770, RN7SKP142, LOC107984901, CASC16, LINC03064, RPGRIP1L, FTO, AC018553.1, ENSG00000245694, ENSG00000259725, AC007336.1, MT3, MT2A, MT1E, MT1F, MT1G, MT1H, MT1X, ENSG00000259827, HERPUD1, RSPRY1,
PSME3IP1, PLLP, CCDC102A, CFAP20, ENSG00000260927, CDH8, LINC02165, CDH11, LOC124903780, AC010542.2, AC018557.3, B3GNT9, MATCAP1, FBXL9P, TMEM208, ATP6V0D1, ATP6V0D1-DT, NUTF2, EDC4, PSKH1, SLC12A4, DUS2, DDX28, NFATC3, AC020978.6,
ENSG00000279621, ESRP2, AC020978.4, SMPD3, AC099521.3, LOC124903808, TANGO6, VPS4A, NQO1-AS1, NQO1, NQO1-DT, NOB1, EXOSC6, AARS1, DDX19B, AC012184.1, ST3GAL2, COG4, SF3B3, IL34, ENSG00000279412, VAC14, CMTR2, LOC102723786, ZNF23,
ENSG00000247324, PHLPP2, AP1G1, ATXN1L, AC009127.1, DHX38, TXNL4B, RNU7-90P, AC004943.1, AC116667.1, ENSG00000261227, ENSG00000260848, ZNRF1, CFDP1, AC009163.7, CHST6, ENSG00000291051, AC025287.2, KARS1, ENSG00000166848, ENSG00000279856, ADAMTS18, AC025284.1, LINC02131, ENSG00000278862,
NUDT7, AC106743.1, LINC01229, MAFTRR, ENSG00000260706, ATMIN, ENSG00000260213, GCSH, ENSG00000260643, ENSG00000284512, RNU6-1191P, PKD1L2, GAN, AC099524.1, ENSG00000289733, ENSG00000261235, CDH13, MBTPS1, ENSG00000260018, AC022165.1, COTL1, CRISPLD2, AC025280.2, AC092377.1, LOC101928557,
IRF8, LINC02135, ENSG00000268754, IL17C, MVD, SNAI3-AS1, GALNS, TRAPPC2L, CDH15, SLC22A31, ENSG00000197912, CPNE7, VPS9D1, DBNDD1, DRC4, PRDM7, LIAT1, LOC105371430, ENSG00000263300, YWHAE, INPP5K, SCARF1, RILP, RTN4RL1, DPH1,
OVCA2, AC090617.10, SMG6, SRR, SGSM2, TSR1, ENSG00000289388, PAFAH1B1, RAP1GAP2, ASPA, EMC6, TAX1BP3, ALOX15, MED11, AC091153.4, MINK1, PFN1, SPAG7, KIF1C, INCA1, SMIM48, PITPNM3, MED31, C17orf100, FBXO39,
ENSG00000279296, ENSG00000215067, RNASEK, BACC1, SLC16A11, ASGR1, DLG4, PHF23, CLDN7, ENSG00000262302, NLGN2, TMEM256, ENSG00000262481, TMEM102, TNFSF12, TNFSF12-TNFSF13, SHBG, FXR2, ATP1B2, EFNB3, KDM6B, TMEM88, RNF227, ENSG00000279174, HES7,
ENSG00000288993, VAMP2, TMEM107, ENSG00000266824, ENSG00000271002, CTC1, RANGRF, SLC25A35, ENSG00000289984, LOC124903916, KRABD2, AC135178.4, RPL26, ENSG00000263809, ENSG00000288750, NDEL1, MYH13, SCO1, ADPRM, TMEM220-AS1, ENSG00000285220, AC015908.2, ENSG00000289964, AC084167.1, ELAC2,
SNORA74, MGC12916, RPS18P12, ENSG00000227790, ENSG00000290377, MIR1288, CENPV, TRPV2, NT5M, RAI1, DRC3, TOM1L2, ENSG00000154874, ENSG00000291090, B9D1, AC124066.1, SLC47A1, AKAP10, ENSG00000233098, ENSG00000265099, USP22, DHRS7B, TMEM11, ENSG00000289453, AC068418.1,
LINC03146, AC069366.2, ENSG00000263368, ENSG00000288923, FOXN1, ALDOC, SNORD4B, TLCD1, AC010761.6, TRAF4, AC010761.2, TAOK1, AC068025.1, MIR4523, ENSG00000264031, AC104564.4, CORO6, AC023389.1, LOC124904117, EFCAB5, NSRP1, AC104984.2, hsa-mir-423, MIR423, MIR3184,
SLC6A4, ENSG00000266120, AC005562.1, AC138207.4, RAB11FIP4, AC007923.4, ENSG00000264164, ENSG00000287506, C17orf75, AC004147.5, TMEM132E, CCT6B, ZNF830, RAD51D, ENSG00000267315, ENSG00000267648, SLFN13, SLFN12L, ENSG00000267046, PEX12, ZNHIT3, GGNBP2, LHX1-DT, AATF, TADA2A,
ACACA, ENSG00000275839, SYNRG, AC243585.2, MRPL45, SRCIN1, AC006449.1, MIR4734, AC006449.6, AC006449.2, LOC100287808, PCGF2, PSMB3, PIP4K2B, RPL23, SNORA21, FBXO47, ARL5C, ENSG00000280177, FBXL20, AC005288.1, NEUROD2, PGAP3, MIEN1, ZPBP2,
MSL1, CASC3, WIPF2, RARA, GJD3, TOP2A, CCR7, AC073508.3, KRT222, ENSG00000264058, LINC00974, KRT42P, KLHL11, ZNF385C, HSPB9, STAT5A, STAT5B, CAVIN1, HSD17B1-AS1, TUBG1, RETREG3, TUBG2, CNTNAP1, CCR10, VPS25,
BECN1, PSME3, MIR6781, VAT1, RND2, NBR1, ENSG00000267002, ENSG00000267340, LINC00910, ARL4D, RNU6-470P, MEOX1, DUSP3, MPP3, ENSG00000261514, UBTF, AC003102.1, ENSG00000288877, GRN, CCDC43, ENSG00000279879, KIF18B, ENSG00000267334, HEXIM2, ENSG00000224505,
FMNL1, ENSG00000267121, ENSG00000233483, ENSG00000267278, ENSG00000267446, ARHGAP27, CRHR1, KANSL1, KANSL1-AS1, ENSG00000291209, EFCAB13, ENSG00000263293, AC040934.1, KPNB1, KPNB1-DT, SP2, ENSG00000264920, ENSG00000263798, ENSG00000289599, CBX1, ENSG00000239552, HOXB6, HOXB7, HOXB8, HOXB-AS4,
IGF2BP1, AC091133.3, ENSG00000251461, B4GALNT2, ABI3, GNGT2, NXPH3, DLX4, DLX3, AC009720.1, PPP1R9B, ACSF2, EPN3, SPATA20, CACNA1G, ANKRD40, LUC7L3, TOB1, TOB1-AS1, ENSG00000263125, HLF, RNU6-1249P, GARS1P1, TMEM100, PCTP,
SCPEP1, CUEDC1, AC015813.4, VEZF1, ENSG00000280233, SRSF1, ENSG00000266086, ENSG00000279069, DYNLL2, DYNLL2-DT, TSPOAP1, ENSG00000285897, ENSG00000289147, RNVU1-34, PPM1E, GDPD1, RNFT1, RNFT1-DT, RPL32P32, USP32, BCAS3, ENSG00000289926, TBX4, MARCHF10, MARCHF10-DT,
CYB561, SMARCD2, TCAM1P, DDX5, SMURF2, PITPNC1, NOL11, C17orf58, KPNA2, ENSG00000290793, AC005332.1, SLC16A6, AC007780.1, ENSG00000266501, SSTR2, ENSG00000264860, VCF1, MTNAP1, KIF19, BTBD17, GPRC5C, FDXR, ATP5PD, KCTD2, SLC16A5,
ARMC7, NT5C, ENSG00000279035, SUMO2, NUP85, LLGL2, MIR4738, AC087289.5, MRPL38, ACOX1, TEN1, TEN1-CDK3, FOXJ1, RNF157-AS1, ENSG00000267376, UBALD2, RNU6-24P, ST6GALNAC2, JMJD6, METTL23, MFSD11, SRSF2, SEPTIN9, SEPTIN9-DT, AC111170.2,
AC111170.1, TMC6, SYNGR2, ENSG00000279886, SOCS3, SOCS3-DT, C1QTNF1-AS1, CBX4, ENDOV, RNF213-AS1, AC120024.1, LOC124904076, AC027601.4, SLC38A10, AC110285.5, BAHCC1, ACTG1, ENSG00000289182, FAAP100, AC139530.1, ENSG00000262660, MRPL12, AC145207.2, ARHGDIA, AC145207.1,
ASPSCR1, SECTM1, TEX19, AC132938.2, CYBC1, AC132938.6, TBCD, COLEC12, ENSG00000176912, ENOSF1, YES1, AP000894.4, ADCYAP1, ENSG00000265179, LOC105371956, SMCHD1, EMILIN2, MYL12B, MYL12-AS1, GAPLINC, DLGAP1-AS6, DLGAP1, AP005203.1, ZBTB14, TMEM200C,
ARHGAP28, ENSG00000266441, RAB12, AP000864.1, RALBP1, AP005432.2, VAPA, AC006238.1, PIEZO2, ENSG00000266955, TUBB6, PSMG2, SPIRE1, ENSG00000260302, PTPN2, ENSG00000267570, SEH1L, ENSG00000267239, AP005131.4, RN7SL362P, AC006557.3, ROCK1, SNRPD1, ABHD3, ENSG00000264289,
GATA6-AS1, AC091588.1, AC027449.1, ENSG00000289624, NPC1, IMPACT, AC018697.1, ZNF521, PSMA8, KCTD1, AQP4-AS1, AQP4, AC006249.1, CDH2, ENSG00000286605, TRAPPC8, ENSG00000228835, ASXL3, ENSG00000267642, ZNF397, AC116447.1, MOCOS, COSMOC, AC015961.2, MIR924HG,
SYT4, SETBP1, EPG5, PSTPIP2, ARK2N, ST8SIA5, ST8SIA5-DT, LOC124904294, SKOR2, ZBTB7C, ENSG00000286583, RNA5SP456, SMAD7, CXXC1, SKA1, RPLP0P11, ME2, SS18L2P2, LINC01919, SNORA37, MBD2, CCDC68, AC009271.1, LINC-ROR, BOD1L2,
AC100775.1, ST8SIA3, ONECUT2, NARS1, MALT1, MALT1-AS1, LOC105372146, GRP, LMAN1, CCBE1, PMAIP1, MC4R, HMGN1P31, RNF152, AC064801.1, KDSR, KDSR-DT, VPS4B, SERPINB7, SERPINB10, MIR5011, DSEL, DSEL-AS1, TMX3, AC090337.1,
DOK6, RTTN, LOC105372180, CBLN2, NETO1, ENSG00000263958, LOC124904358, PTGR3, TSHZ1, AC009716.1, ZNF236, ZNF236-DT, AC124254.2, ENSG00000263146, ENSG00000279637, TXNL4A, RNF126, AC004156.1, ABCA7, ENSG00000279753, CIRBP, DAZAP1, REEP6, PCSK4, PLK5,
AC027307.1, ADAT3, SCAMP4, PLEKHJ1, SF3A2, MIR6789, SPPL2B, LSM7, TIMM13, LMNB2, AC092068.2, SLC39A3, ENSG00000267001, SGTA, ENSG00000288906, TLE5, DOHH, CACTIN, TJP3, ENSG00000266989, NMRK2, UBXN6, HDGFL2, LRG1, ENSG00000267385,
TIPE1, AC005594.1, FEM1A, AC005523.1, ENSG00000267484, UHRF1, PTPRS, CATSPERD, LONP1, RFX2-AS1, CLPP, AC011491.3, KHSRP, SLC25A23, AC008760.2, TRIP10, GPR108, SH2D3A, ZNF557, MBD3L3, MCOLN1, PNPLA6, RPS27AP19, TRAPPC5, SNAPC2,
CCL25, ENSG00000167774, RPS28, NDUFA7, ANGPTL4, ZNF414, ZNF558, MBD3L1, ZNF121, ZNF561, ZNF561-AS1, SHFL, ANGPTL6, PPAN, PPAN-P2RY11, ICAM1, ICAM4, RAVER1, AC114271.1, TYK2, S1PR5, MIR1238, KRI1, CDKN2D, SLC44A2,
TMED1, C19orf38, CARM1, YIPF2, TIMM29, DOCK6, ENSG00000267174, AC011472.3, MIR7974, ECSIT, ZNF823, ZNF441, ZNF440, ZNF700, ENSG00000267179, ZNF763, ENSG00000214189, ENSG00000290812, ZNF20, ZNF136, ZNF799, ENSG00000268744, ENSG00000196826, ENSG00000230310, ZNF564,
PRDX2, THSD8, MAST1, GCDH, ENSG00000267417, STX10, IER2, AC011446.3, ZSWIM4, GIPC1, NDUFB7, AC004257.1, AKAP8L, WIZ, ENSG00000279198, FAM32A, AP1M1, AC020911.3, ENSG00000289330, C19orf44, CALR3, AC008764.2, TMEM38A, SMIM7, ENSG00000268790,
AC008737.3, SIN3B, BABAM1, ENSG00000269307, ANO8, MVB12A, AC010319.3, AC010319.5, PGLS, PGLS-DT, COLGALT1, UNC13A, ARRDC2, PDE4C, CIST1, JUND, MIR3188, LSM4, SSBP4, UBA52, TMEM59L, HOMER3, ENSG00000269019, ENSG00000288837, TMEM161A,
NR2C2AP, LPAR2, GMIP, ATP13A1, ZNF682, ENSG00000268620, ZNF430, ENSG00000268357, ZNF493, ZNF730, RPSA2, ZNF254, AC092279.1, ENSG00000279425, AC007786.4, AC011474.2, CCNE1, URI1, LINC03103, DPY19L3, DPY19L3-DT, SLC7A9, RHPN2, ENSG00000289378, ENSG00000267714,
CHST8, KCTD15, LSM14A, AC010504.1, ZNF181, AC020910.5, ZNF792, LOC124904701, MIR6887, FXYD7, LSR, AC002128.2, HAUS5, HAUS5-DT, U2AF1L4, ENSG00000188223, PSENEN, ENSG00000267120, LIN37, PROSER3, ALKBH6, ENSG00000248101, LOC101927572, WDR62, THAP8,
AC092295.1, ZNF260, ZNF382, ZNF567, ENSG00000225975, ZNF850, ZNF850-DT, ZNF790, ZNF829, ZNF568, ZNF383, ZNF875, ZNF570, ZNF569, ZNF793, ZNF793-AS1, ZNF540, ZNF571, ZFP30, ENSG00000289748, ZNF607, ENSG00000267552, C19orf33, CATSPERG, PSMD8,
ENSG00000267375, HNRNPL, SARS2, MRPS12, ENSG00000269547, GMFG, SAMD4B, AC011445.2, ENSG00000288919, MIR4530, SUPT5H, SELENOV, PSMC4, ZNF546, MAP3K10, PLD3, PRX, SERTAD3, SERTAD3-AS1, SHKBP1, NUMBL, SNRPA, ACTMAP, CYP2T1P, RN7SL718P,
CYP2S1, AXL, HNRNPUL1, TGFB1, ENSG00000269800, AC243967.3, ERFL, PSG8-AS1, ZNF575, ZNF576, IRGQ, SRRM5, PLAUR, ZNF223, ZNF225, ZNF234, ENSG00000289428, ZNF227, ZNF235, ENSG00000267188, ZNF229, ZNF180, CLPTM1, ZNF296, ENSG00000242675,
PPP1R13L, POLR1G, FOSB, RTN2, PPM1N, ENSG00000279407, SYMPK, FOXA3, IRF2BP1, CCDC61, HIF3A, PPP5C, PNMA8C, PNMA8A, PNMA8B, ENSG00000279161, DACT3, TMEM160, ZC3H4, BBC3, MEIS3, KPTN, ENSG00000268061, NAPA, ENSG00000278999,
PLA2G4C-AS1, PLA2G4C, ZNF114, ENSG00000268186, SYNGR4, GRIN2D, CYTH2, LOC105372430, LMTK3, SACK1E, DBP, SEC1P, NTN5, IZUMO1, HSD17B14, NUCB1, FTL, PPFIA3, C19orf73, TEAD2, PTH2, PIH1D1, ALDH16A1, RPL13A, COX6CP7,
FCGRT, PTOV1, PTOV1-AS1, IL4I1, ATF5, NUP62, VRK3, ZNF473, IZUMO2, KCNC3, POLD1, AC008743.1, CTU1, SIGLECL1, LINC01872, ENSG00000268595, ENSG00000269403, C19orf84, ENSG00000269388, LINC01530, SPACA6, HAS1, ZNF649, ZNF432, AC011468.5,
ZNF528, ZNF528-AS1, ZNF808, ZNF701, LOC137778871, ZNF83, LOC122539214, ZNF600, ZNF28, ZNF468, ZNF888, ENSG00000269646, ZNF816, ZNF816-ZNF321P, ZNF160, ZNF347, ZNF765, HMGN1P32, NDUFA3, OSCAR, PRPF31, TFPT, TSEN34, DNAAF3, LOC124904795,
PTPRH, AC010327.5, AC010327.7, PPP6R1, TMEM190, ISOC2, ZNF524, FIZ1, ZNF865, ZNF580, U2AF2, EPN1, AC008735.2, ZNF787, AC006116.6, ZNF470, ZNF470-DT, ZNF543, ZNF547, TRAPPC2B, ENSG00000268133, ZNF548, ENSG00000269533, ZNF749, ZNF772,
ENSG00000268163, ENSG00000268266, ZNF419, ENSG00000268107, ZNF773, ZNF416, ENSG00000268750, ZNF587, ZNF417, ENSG00000269476, ZNF606, ZNF135, ZSCAN18, SLC27A5, CHMP2A, ALKAL2, ENSG00000228643, ENSG00000233684, TMEM18, TMEM18-DT, SNTG2, SNTG2-AS1, AC105450.1, ENSG00000290112, ADI1,
LOC124907725, ENSG00000224128, AC108025.1, SOX11, RNF144A, GRASLND, ENSG00000230515, LOC101929510, ENSG00000236790, ENSG00000236008, ID2-AS1, ENSG00000242136, ASAP2, ITGB1BP1, CPSF3, IAH1, ADAM17, ENSG00000271855, YWHAQ, CYS1, LOC124900536, RRM2, ATP6V1C2, PDIA6, LINC01954,
AC099344.2, ENSG00000239899, AC012456.2, ENSG00000290030, TRIB2, AC009486.2, DDX1, CYRIA, LINC01376, MIR4757, OSR1, LINC00954, MATN3, RHOB, ENSG00000290108, AC023137.1, GDF7, LDAH, LOC100507562, ENSG00000270654, ENSG00000234207, LOC107985792, UBXN2A, WDCP, FKBP1B,
SF3B6, FAM228B, NCOA1, CENPO, PTRHD1, AC012073.1, ADCY3, DNAJC27, DNAJC27-AS1, EFR3B, DNMT3A, ENSG00000289567, GAREM2, SLC35F6, CENPA, MAPRE3, CAD, SLC30A3, MPV17, PPM1G, LINC01460, BABAM2, RBKS, MIR4263, WDR43,
GALNT14, DPY30, ENSG00000288937, ENSG00000238038, STRN, AC007390.2, PRKD3, LINC03063, ENSG00000235848, ATL2, HNRNPLL, DHX57, MORN2, MAP4K3, THUMPD2, EML4, EML4-AS1, AC010883.3, DYNC2LI1, ENSG00000278957, ENSG00000274520, ENSG00000276229, ENSG00000277809, ENSG00000225156, AC093833.1,
AC009236.2, RHOQ, ATP6V1E2, RHOQ-AS1, CRIPT, PIGF, CALM2, ENSG00000273269, AC073283.2, KCNK12, LHCGR, ENSG00000279956, AC007682.1, NRXN1-DT, LOC105369165, PSME4, EML6, MTIF2, PRORSD1P, CFAP36, MIR216B, CCDC85A, VRK2, AC068193.1, FANCL,
AC007250.1, ENSG00000289529, ENSG00000233891, AC007179.1, BCL11A, AC010733.2, USP34, USP34-DT, B3GNT2, ENSG00000270335, RPL21P37, EHBP1, OTX1, MDH1, WDPCP, AC012368.2, PELI1, AFTPH, ENSG00000260101, ENSG00000226756, RAB1A, SPRED2, LINC01829, ETAA1, LINC01812,
C1D, PPP3R1, AC017083.1, APLF, FBXO48, LINC01890, ENSG00000283586, AAK1, SMANTIS, AC016700.3, LINC01816, C2orf42, SNRPG, LINC01143, MCEE, MPHOSPH10, ZNF638, RAB11FIP5, AC010913.1, PRADC1, EGR4, ALMS1, DUSP11, STAMBP, TET3,
AC073263.1, DCTN1, INO80B, INO80B-WBP1, MOGS, AC005041.5, TTC31, CCDC142, TLX2, LOXL3, DOK1, TACR1-AS1, EVA1A, LOC124906195, AC068616.3, CTNNA2, LRRTM1, SUCLG1, ENSG00000289076, ENSG00000186854, TMSB10, TCF7L1, SH2D6, MIR6071, IMMT,
AC009309.1, MRPL35, REEP1, CD8A, MIR4435-1, LOC100419917, THNSL2, FOXI3, IGKC, MAL, ENSG00000287362, ZNF514, ZNF2, ENSG00000289685, STARD7, ENSG00000204685, TMEM127, CIAO1, AC021188.1, NCAPH, CNNM4, CNNM3, ENSG00000289135, ANKRD36, ACTR1B,
LOC124900516, ENSG00000231822, AC079447.1, LIPT1, ENSG00000273155, CHST10, ENSG00000238029, PDCL3, RPL31, AC016738.1, TBC1D8, TBC1D8-AS1, CNOT11, SNORD89, RFX8, LINC01870, MAP4K4, IL1R1, SLC9A4, ENSG00000231626, ENSG00000230690, ENSG00000233639, TSLIG2, ENSG00000272994, FHL2,
ECRG4, ST6GAL2, ENSG00000259863, BUB1, LOC105373554, BCL2L11, RN7SL297P, TMEM87B, AC093675.1, CHCHD5, ENSG00000231747, CKAP2L, XIAPP3, ENSG00000234997, FOXD4L1, MIR4782, ACTR3, AC110769.2, AC010982.1, DPP10, CCDC93, ENSG00000279227, EN1, TMEM37, SCTR-AS1,
TFCP2L1, CLASP1, NIFK-AS1, NIFK, CNTNAP5, CNTNAP5-DT, SLC6A14P3, GYPC, BIN1, CYP27C1, AC010976.1, WDR33, POLR2D, ARHGEF4, PLEKHB2, RAB6D, AC073869.5, SMPD4BP, MZT2A, LINC03124, TOMM40P4, ENSG00000290902, GPR39, RN7SKP103, MGAT5,
TMEM163, ENSG00000287463, RAB3GAP1, ZRANB3, MIR128-1, LCT-AS1, DARS1, HNMT, LRP1B, QTMAN-AS1, ENSG00000279166, LOC124900532, KIF5C, ENSG00000231079, AC105402.4, LYPD6, RND3, RBM43, AC012066.2, ARL6IP6, PRPF40A, RPRM, KCNJ3, AC061961.1, AC074099.1,
NR4A2, GALNT5, ACVR1C, RNU2-21P, TANC1, WDSUB1, BAZ2B-AS1, LINC02478, MIR4785, LOC100131736, TANK, ENSG00000224467, AC009487.1, AC009487.3, SLC4A10, AC062022.2, DPP4, GRB14, AC009495.3, TTC21B, STK39, SPC25, LRP2, PPIG, MYO3B-AS1,
ENSG00000234350, AC007405.2, TLK1, DCAF17, METTL8, DYNC1I2, SLC25A12, ENSG00000288958, DLX1, AC104088.3, ITGA6, AC078883.2, PDK1, ENSG00000225205, ENSG00000230104, RAPGEF4, RAPGEF4-AS1, MAP3K20, ATP5MC3, ENSG00000289349, ENSG00000237380, HOXD3, ENSG00000226363, MTX2, AC092162.2,
AC079305.1, IFT70B, IFT70A, OSBPL6, ENSG00000237298, ZNF385B, MIR1258, NEUROD1, ENSG00000234595, PDE1A, NCKAP1, DUSP19, AC009315.1, ENSG00000227227, CALCRL, TFPI, LINC01090, GULP1, MIR561, ASNSD1, ASDURF, ENSG00000286165, PMS1, ORMDL1, AKAP19,
HIBCH, INPP1, NEMP2, NEMP2-DT, RN7SKP179, AC067945.4, RNU6-169P, AC064834.1, SLC39A10, PGAP1, COQ10B, MOB4, AC020550.2, RFTN2, MARS2, PLCL1, SATB2, SEPHS1P6, AC004464.1, SGO2, AOX1, ENSG00000237166, ORC2, ENSG00000183308, IMPDH1P10,
AC007279.2, FZD7, AC069148.1, AC079354.3, NOP58, RN7SL40P, NBEAL1, RAPH1, RNU6-474P, PARD3B, NRP2, ADAM23, MIR3130-2, MIR3130-1, MIR7845, AC007879.3, CREB1, ENSG00000223725, FZD5, CRYGEP, IDH1, IDH1-AS1, PIKFYVE, ENSG00000232799, LANCL1,
RNA5SP119, ERBB4, VWC2L, AC068051.1, AC012668.2, ENSG00000237525, XRCC5, IGFBP2, TNS1-AS1, GPBAR1, AAMP, TMBIM1, CATIP, CATIP-AS1, ENSG00000288819, USP37, CNOT9, TTLL4, WNT6, CDK5R2, ZFAND2B, TUBA4A, TUBA4B, MIR153-1, INHA,
OBSL1, ENSG00000231802, RPL23P4, AC079834.2, MOGAT1, AP1S3, SERPINE2, MIR4439, NYAP2, IRS1, AC010735.2, COL4A4, COL4A3, CAB39, ITM2C, ENSG00000235013, AC009407.1, PSMD1, ARMC9, NUCLEOLIN, LINC00471, ENSG00000289018, MIR1244-1, NPPC, EFHD1,
GIGYF2, NGEF, HJURP, GBX2, ACKR3, AC107079.1, RAB17, RAB17-DT, LRRFIP1, RAMP1, SCLY, ERFE, LINC02610, AC012485.1, PER2, ENSG00000283635, ASB1, AC016999.1, AC145625.2, HDAC4, HDAC4-AS1, AC124861.2, ANKMY1, AC124862.1, BOK,
LOC105373974, NEU4, LINC03100, ENSG00000291147, C20orf96, ZCCHC3, NRSN2-AS1, SOX12, CSNK2A1, SRXN1, PSMF1, AL110114.1, PDYN-AS1, ENSG00000289955, NOP56, MIR1292, IDH3B, ENSG00000228293, MRPS26, LZTS3, ENSG00000289183, DDRGK1, ITPA, ENSG00000289494, ENSG00000288577,
LINC01730, AP5S1, PANK2, ENSG00000229539, RNF24, CDS2, PROKR2, ENSG00000225640, SHLD1, FERMT1, BMP2, TMX4, ENSG00000229766, LAMP5, LAMP5-AS1, PAK5, AL354824.1, AL161938.1, BTBD3, SPTLC3, FLRT3, ENSG00000273998, ENSG00000226229, PCSK2, DSTN,
LOC100286962, SNX5, MGME1, SLC24A3, ENSG00000287430, RIN2, RPL17P1, LINC00237, ENSG00000289431, FOXA2, GZF1, SYNDIG1, ACSS1, ENTPD6, PYGB, AL031673.1, HM13, MCTS2, RNU6-384P, AL110115.2, ID1, MIR3193, COX4I2, PDRG1, RNA5SP481,
ENSG00000226239, HCK, TM9SF4, ENSG00000286311, COMMD7, ENSG00000285382, DNMT3B, BPIFB9P, CBFA2T2, NECAB3, AL121906.1, E2F1, PXMP4, EIF2S2, ITCH, ENSG00000289720, PIGU, MYH7B, GSS, ENSG00000235214, EIF6, ERGIC3, CPNE1, RBM12, ROMO1,
NFS1, PHF20, CNBD2, AL035420.1, NORAD, TGIF2, DLGAP4-AS1, RAB5IF, MANBAL, KIAA1755, ENSG00000285144, LOC149684, RALGAPB, SLC32A1, SACK1D, MAFB, PTPRT, PTPRT-DT, SRSF6, ENSG00000288000, OSER1, OSER1-DT, R3HDML, PABPC1L, RBPJL,
WFDC2, WFDC8, UBE2C, ACOT8, ZSWIM3, CTSA, NEURL2, PLTP, SLC12A5-AS1, EYA2, LOC101927377, ENSG00000289329, ZMYND8, ENSG00000289848, NCOA3, AL357558.3, ENSG00000287335, AL137078.2, STAU1, ZNFX1, ZFAS1, SNORD12C, ENSG00000274760, ENSG00000277830, ENSG00000283529,
ENSG00000290421, B4GALT5, PEDS1-UBE2V1, PEDS1, CEBPB-AS1, BCAS4, DPM1, MOCS3, LINC01524, ENSG00000231703, ZNF217, MIR4756, CYP24A1, DOK5, ENSG00000235166, RTF2, RAE1, LINC01711, ENSG00000276722, GNAS-AS1, ENSG00000274491, ENSG00000275069, NELFCD, ENSG00000285091, EDN3,
AL389889.1, SYCP2, MTG2, ENSG00000289537, LOC105372710, NTSR1, MRGBP, COL9A3, TCFL5, ENSG00000236527, DIDO1, GID8, NKAIN4, FLJ16779, STMN3, TPD52L2, ENSG00000290226, UCKL1, OPRL1, LKAAEAR1, SAMSN1, AF127577.3, MIR99AHG, AF130359.1, C21orf91,
AP000959.1, MRPL39, ATP5PF, GABPA, APP, APP-DT, CYYR1, ADAMTS1, CCT8, LOC124905065, LINC00189, ENSG00000156273, AP000240.1, KRTAP13-3, SOD1, ENSG00000234509, ENSG00000252045, SYNJ1, PAXBP1-AS1, LINC01690, AP000282.1, LOC101928107, AP000290.1, IFNGR2, ENSG00000289939,
DNAJC28, ENSG00000249209, SLC5A3, MRPS6, ENSG00000272657, LINC00310, RUNX1-AS1, SETD4, ENSG00000236677, CBR1, ENSG00000289001, LOC105369306, AP000697.1, VPS26C, AP001412.1, DYRK1A, AP001437.1, AP001437.2, ENSG00000289927, ERG, ENSG00000237373, LOC124900473, DSCAM, YRDCP3, BACE2,
RIPK4, ENSG00000289513, ABCG1, RNA5SP492, AP001626.1, PKNOX1, RRP1, MTCYBP21, KRTAP10-2, IMMTP1, KRTAP12-5P, TSPEAR, COL18A1, ENSG00000273796, LOC101928796, PRMT2, ENSG00000289511, HDHD5, HDHD5-AS1, CECR3, ENSG00000232305, BCL2L13, USP18, ENSG00000260924, ENSG00000289481,
ENSG00000287146, CLDN5, GP1BB, TBX1, TRMT2A, RANBP1, ENSG00000188280, ENSG00000290950, ZNF74, UBE2L3, SDF2L1, ENSG00000224086, TOP3B, ENSG00000286129, IGLV1-47, PRAME, PRAME-AS, IGLV3-27, IGLV3-19, ZDHHC8BP, CHCHD10, SLC2A11, AP000350.5, MIF, SUSD2,
UPB1, ADORA2A-AS1, SNRPD3, GUCD1, GGT1, LHFPL7, AL022323.3, LOC105372969, ENSG00000285690, IGLL3P, LRP5L, ENSG00000271138, CRYBB2P1, ENSG00000224192, CRYBB1, Z97353.2, LINC02554, LOC105372980, ENSG00000224027, TTC28-AS1, HSCB, ZNRF3, KREMEN1, RHBDD3, EWSR1,
GAS2L1, AP1B1, ENSG00000290778, ENSG00000278292, NEFH, THOC5, ZMAT5, UQCR10, AC004882.3, RNF215, MTFP1, GAL3ST1, SLC35E4, DUSP18, SELENOM, INPP5J, RNF185, MIR3928, LIMK2, PATZ1, ENSG00000213888, FBXO7, MIR4764, HMGXB4, Z82244.2,
MCM5, RASD2, APOL6, RBFOX2, Z82217.1, TXN2, AL022313.4, IFT27, C1QTNF6, ELFN2, GGA1, H1-0, MICALL1, POLR2F-AS1, SLC16A8, PLA2G6, TMEM184B, ENSG00000244627, ENSG00000291015, DMC1, JOSD1, SUN2, DNAL4, APOBEC3B-AS1, LOC107985563,
MIEF1, RPS19BP1, SGSM3, SLC25A17, RBX1, L3MBTL2, RANGAP1, TOB2, ENSG00000289841, PHF5A, POLR3H, CCDC134, SHISA8, NAGA, Z99716.2, LINC01315, CYB5R3, TTLL1, RPS25P10, MCAT, RTL6, PHF21B, MIR1249, AL008718.2, UPK3A,
SMC1B, RIBC2, FBLN1, ENSG00000231711, MIRLET7A3, CDPF1, ENSG00000289858, GTSE1, GTSE1-DT, GRAMD4, LOC105377205, SELENOO, TRABD-AS1, TUBGCP6, ENSG00000288871, SCO2, CHKB, CHKB-DT, CNTN6, ENSG00000237990, ENSG00000144455, BHLHE40, BHLHE40-AS1, OXTR, RAD18,
THUMPD3, AC026191.1, ENSG00000235338, JAGN1, CRELD1, PRRT3-AS1, PRRT3, EMC3, ENSG00000291224, BRK1, SLC6A1, ATG7, TAMM41, SYN2, MKRN2, RAF1, CRIP1P1, SNORA7A, IQSEC1, ENSG00000223398, ENSG00000238138, LINC00620, CHCHD4, TMEM43, ENSG00000228242,
AC090952.2, LINC02011, FGD5-AS1, RBSN, ENSG00000289750, COLQ, RN7SL4P, DPH3, OXNAD1, LINC00690, TBC1D5, LOC105376975, SATB1, ENSG00000228956, RAB5A, EFHB, ZNF385D-AS2, ENSG00000223791, MIR4442, NGLY1, OXSM, RPEP2, ENSG00000225386, NEK10, RNU6-342P,
ENSG00000235493, CMC1, RBMS3, RBMS3-AS3, RBMS3-AS1, CNOT10, SUSD5, UBP1, DCLK3, TRANK1, RNU6-1301P, GOLGA4, GOLGA4-AS1, ITGA9, CTDSPL, ITGA9-AS1, DLEC1, ACAA1, XYLB, ACVR2B, RNU6-1227P, LOC105377035, MYRIP, EIF1B, ENTPD3-AS1,
ULK4, CCK, AC018358.1, ENSG00000289558, ZBTB47, ENSG00000230084, SNRK, RPL18AP9, ENSG00000271192, AC006058.3, ZNF852, ZKSCAN7, ZNF35, AC098649.1, CLEC3B, TMEM158, RN7SL145P, SLC6A20, ENSG00000288720, FYCO1, ENSG00000288717, ENSG00000226933, CCR3, LRRC2-AS1, ENSG00000288718,
LRRC2, PTH1R, MYL3, SETD2, ENSG00000227398, KIF9, KLHL18, SCAP, SMARCC1, VPS26BP1, RPS27P30, MAP4, NME6, ENSG00000289043, PFKFB4, ARIH2, ARIH2OS, LAMB2, C3orf62, BSN, BSN-DT, APEH, RNF123, MST1, RBM6,
LINC03143, HYAL2, RASSF1, RASSF1-AS1, TMEM115, HEMK1, DOCK3, MIR4787, RAD54L2, TEX264, LOC124906237, ABHD14B, ABHD14A-ACY1, ABHD14A, ENSG00000272762, RPL29, DUSP7, PPP2R5CP, PHF7, UQCC5, GNL3, PBRM1, GLT8D1, SPCS1, STIMATE,
STIMATE-MUSTN1, RFT1, PRKCD, TKT, CACNA2D3, LOC124909383, WNT5A, ERC2-IT1, TASOR, ARHGEF3, APPL1, DNAH12, ARF4, ENSG00000272146, DENND6A, DENND6A-DT, SLMAP, FLNB, RPP14, HTD2, FAM107A, CFAP20DC-AS1, CEP15, PTPRG-AS1, FEZF2,
SYNPR, ENSG00000224479, THOC7-AS1, ATXN7, SCAANT1, ADAMTS9, LRIG1, AC114401.1, TAFA1, ENSG00000244513, TMF1, UBA3, ARL6IP5, RN7SL418P, SAMMSON, PROK2, LOC105377156, LINC00877, SHQ1, PDZRN3, PDZRN3-AS1, ENSG00000278934, CNTN3, ROBO2, AC017015.2,
LINC02008, LINC03214, MIR4795, HTR1F, LOC105377198, EPHA3, ARL6, CRYBG3, ENSG00000282527, ENSG00000232535, LOC105373999, CLDND1, CLDND1-AS1, ST3GAL6, ENSG00000239445, ENSG00000184220, TRMT10C, RPL24, CEP97, NXPE3, NFKBIZ, RDUR, ENSG00000239828, CD47, DPPA2,
NECTIN3, ENSG00000242242, ABHD10, TAGLN3, C3orf52, ENSG00000244144, ATG3, GTPBP8, AC074044.1, MIR4446, ZDHHC23, AC128687.2, DRD3, ZBTB20, ENSG00000288896, AC092468.1, RN7SL815P, LSAMP, ENSG00000242816, B4GALT4, TMEM39A, COX17, GSK3B-DT, LRRC58, BTNL12P,
NDUFB4, AC072026.3, STXBP5L, POLQ, ENSG00000288868, CASR, FAM162A, MIX23, WDR5B, ENSG00000242531, WDR5B-DT, PDIA5, MYLK, UMPS, ENSG00000288713, HEG1, ZNF148, ENSG00000289324, LINC02614, ALG1L1P, ALDH1L1, KLF15, TPRA1, EEFSEC, GATA2,
ENSG00000244300, RPN1, ACAD9, ACAD9-DT, HMCES, AC137695.3, ENSG00000206417, RN7SL752P, AC083799.1, ATP2C1, RNU6-726P, NUDT16L2P, NUDT16-DT, MRPL3, LOC105374114, NPHP3, NPHP3-AS1, NPHP3-ACAD11, CDV3, SRPRB, AC080128.2, SLCO2A1, KY, PPP2R3A, RPL31P23,
PCCB, STAG1, STAG1-DT, SLC35G2, NCK1, NCK1-DT, LINC01210, DZIP1L, DBR1, FAIM, EEF1A1P25, RBP1, ZBTB38, LOC105374134, ATP1B3, TFDP2, GK5, XRN1, TRPC1, AC072028.1, PAQR9, PAQR9-AS1, U2SURP, U2SURP-AS1, PLOD2,
ENSG00000279320, ENSG00000243620, AC092925.1, HLTF, HLTF-AS1, HPS3, TM4SF1, TM4SF1-AS1, COMMD2, ENSG00000244541, EIF2A, SELENOT, ENSG00000244668, SIAH2, ENSG00000289005, GPR87, MBNL1-AS1, P2RY1, ARHGEF26, ARHGEF26-AS1, DHX36, ENSG00000242017, ENSG00000227709, ENSG00000240875, LINC02029,
RNA5SP146, SHOX2, RSRC1, IQCJ, SCHIP1, IL12A, IFT80, SMC4, TRIM59, TRIM59-IFT80, KPNA4, PPM1L, ENSG00000260572, SPTSSB, LINC02067, SLITRK3, LINC01327, TERC, Telomerase-vert, MYNN, SEC62, FHL1P1, GPR160, RNU6-315P, TNIK
